microRNA set: SUMO activating enzyme activity (GO:0019948)
Species: Homo sapiens
Database: miEAA, GO Annotations indirect mature

microRNAs (38):
hsa-miR-34a-5p, hsa-miR-330-5p, hsa-miR-6848-3p, hsa-miR-30c-5p, hsa-miR-99a-5p, hsa-miR-93-3p, hsa-miR-151a-3p, hsa-miR-4687-5p, hsa-miR-4716-5p, hsa-miR-155-5p, hsa-miR-6843-3p, hsa-miR-30d-5p, hsa-miR-203a-5p, hsa-miR-324-3p, hsa-miR-129-2-3p, hsa-miR-30b-5p, hsa-miR-129-1-3p, hsa-miR-484, hsa-miR-3651, hsa-miR-6816-3p, hsa-miR-299-5p, hsa-miR-4779, hsa-miR-100-5p, hsa-miR-4266, hsa-miR-30e-5p,
hsa-miR-651-5p, hsa-miR-4695-5p, hsa-miR-30a-5p, hsa-miR-26a-5p, hsa-miR-133a-3p, hsa-miR-941, hsa-miR-197-3p, hsa-miR-7976, hsa-miR-615-3p, hsa-miR-181a-5p, hsa-miR-103b, hsa-miR-1229-3p, hsa-miR-6779-3p
